# telomeric loop formation

Organism: Bos taurus
Source: Gene Ontology annotations
Aspect: biological process
Evidence codes: IBA biological aspect of ancestor; IEA electronic annotation

The process in which linear telomeric DNA is remodeled into duplex loops, by the invasion of a 3' single-stranded overhang into the duplex region.

Genes annotated directly (2):
- DCLRE1B (DNA cross-link repair 1B): involved in, IEA
- TERF2 (telomeric repeat binding factor 2): involved in, IBA; IEA

Identifier: GO:0031627
Synonyms: T loop biosynthesis; T loop formation; t-loop biosynthesis; t-loop formation
Parent terms: is a telomere maintenance
